microRNA set: CACUGGU
Species: Mus musculus
Database: miEAA, miRBase Seed family mature

microRNAs (2):
- mmu-miR-7646-3p
- mmu-miR-12199-3p
